PMC10333277-41467 2023 39253 MOESM4 ESM.xlsx-SD6-Supplementary Data 6 Colocalization Results For Heart Failure Presented For Results That Pass MR P-value 0 0001 NR3C2
Homo sapiens, Enrichr library Rummagene transcription factors

Study: PMC10333277
Set type: gene sets mined from supplementary tables of open-access papers
Resource: https://rummagene.com/

Genes (19):
- ABO (ABO, alpha 1-3-N-acetylgalactosaminyltransferase and alpha 1-3-galactosyltransferase)
- APOC3 (apolipoprotein C3)
- APOH (apolipoprotein H)
- B3GNT8 (UDP-GlcNAc:betaGal beta-1,3-N-acetylglucosaminyltransferase 8)
- DLL1 (delta like canonical Notch ligand 1)
- EBI3 (Epstein-Barr virus induced 3)
- ENPEP (glutamyl aminopeptidase)
- IL27 (interleukin 27)
- ITIH4 (inter-alpha-trypsin inhibitor heavy chain 4)
- MAPK3 (mitogen-activated protein kinase 3)
- MST1 (macrophage stimulating 1)
- MST1L (macrophage stimulating 1 like (pseudogene))
- NAE1 (NEDD8 activating enzyme E1 subunit 1)
- NTN4 (netrin 4)
- SIRPA (signal regulatory protein alpha)
- TNFSF12 (TNF superfamily member 12)
- TNFSF12-TNFSF13 (TNFSF12-TNFSF13 readthrough)
- TNXA (tenascin XA (pseudogene))
- TNXB (tenascin XB)
